H2AC21 (Homo sapiens): relations recorded in MSigDB transcription factor motif sets

H2AC21 has its expression controlled by CREB1; MAZ; PAX4; POU2F1; STAT5A; TBP.